chemical compound accumulation: increased (very long-chain fatty acid)
Saccharomyces cerevisiae S288C, Saccharomyces Genome Database phenotype annotations

Parent terms: is a chemical compound accumulation: increased

Genes whose perturbation gives this phenotype (2):
- FAS1 (tetrafunctional fatty acid synthase subunit FAS1): null, heterozygous diploid, 40-50% increase in lignoceric and cerotic acid PMID:17936191
- FAT1 (long-chain fatty acid transporter FAT1): null, classical genetics, accumulation increases as cells approach stationary phase PMID:9988704; null, classical genetics, 20-fold increase relative to wild type cells PMID:11330068
